Organism: Rattus norvegicus
Source: Rat Genome Database disease ontology annotations
Evidence codes: ISO sequence orthology

Genes annotated directly (3):
- Ddx3x (DEAD-box helicase 3, X-linked): ISO from ClinVar PMID:25741868
- Fgfr2 (fibroblast growth factor receptor 2): ISO from ClinVar PMID:10067911
- Ptpn11 (protein tyrosine phosphatase, non-receptor type 11): ISO from ClinVar PMID:11992261

Further genes annotated to more specific terms (70):
- Flt4 (Fms related receptor tyrosine kinase 4)
- Tpm1 (tropomyosin 1)
- Mthfr (methylenetetrahydrofolate reductase)
- Mks1 (MKS transition zone complex subunit 1)
- Bmp10 (bone morphogenetic protein 10)
- Dnah5 (dynein, axonemal, heavy chain 5)
- mt-Co2 (cytochrome c oxidase II, mitochondrial)
- Irx4 (iroquois homeobox 4)
- Creld1 (CRELD disulfide isomerase 1)
- Amotl1 (angiomotin-like 1)
- Ovol2 (ovo-like zinc finger 2)
- Foxc1 (forkhead box C1)
- Hey2 (hes-related family bHLH transcription factor with YRPW motif 2)
- Ntf3 (neurotrophin 3)
- Gata5 (GATA binding protein 5)
- Camk2a (calcium/calmodulin-dependent protein kinase II alpha)
- Cfc1 (cryptic, EGF-CFC family member 1)
- Chd7 (chromodomain helicase DNA binding protein 7)
- Phc1 (polyhomeotic homolog 1)
- Foxc2 (forkhead box C2)
- Pms2 (PMS1 homolog 2, mismatch repair system component)
- Zfpm2 (zinc finger protein, multitype 2)
- Hand2 (heart and neural crest derivatives expressed 2)
- mt-Co1 (cytochrome c oxidase I, mitochondrial)
- Gata4 (GATA binding protein 4)
- Actn2 (actinin alpha 2)
- Ep300 (EP300 lysine acetyltransferase)
- Gja1 (gap junction protein, alpha 1)
- Flna (filamin A)
- Sall1 (spalt-like transcription factor 1)
- Map3k7 (mitogen activated protein kinase kinase kinase 7)
- Kif1a (kinesin family member 1A)
- Kdr (kinase insert domain receptor)
- Itsn1 (intersectin 1)
- Dock1 (dedicator of cyto-kinesis 1)
- Apob (apolipoprotein B)
- Cited2 (Cbp/p300 interacting transactivator with ED-rich tail 2)
- Smarca4 (SWI/SNF related BAF chromatin remodeling complex subunit ATPase 4)
- Tbx20 (T-box transcription factor 20)
- Foxh1 (forkhead box H1)
- mt-Co3 (cytochrome c oxidase III, mitochondrial)
- Gata6 (GATA binding protein 6)
- Jag1 (jagged canonical Notch ligand 1)
- Kat7 (lysine acetyltransferase 7)
- Flnc (filamin C)
- Nipbl (NIPBL, cohesin loading factor)
- Nrp1 (neuropilin 1)
- Fgf8 (fibroblast growth factor 8)
- Invs (inversin)
- Ephb4 (EPH receptor B4)
- Ctnnb1 (catenin beta 1)
- Ankrd11 (ankyrin repeat domain 11)
- Taf1 (TATA-box binding protein associated factor 1)
- Notch1 (notch receptor 1)
- Gja5 (gap junction protein, alpha 5)
- Robo1 (roundabout guidance receptor 1)
- Hdac2 (histone deacetylase 2)
- Chd8 (chromodomain helicase DNA binding protein 8)
- Mybpc3 (myosin binding protein C3)
- Hira (histone cell cycle regulator)
- Nkx2-5 (NK2 homeobox 5)
- Mthfd1 (methylenetetrahydrofolate dehydrogenase, cyclohydrolase and formyltetrahydrofolate synthetase 1)
- Tbx1 (T-box transcription factor 1)
- Med13l (mediator complex subunit 13L)
- Zmym2 (zinc finger MYM-type containing 2)
- Gdf1 (growth differentiation factor 1)
- Slc39a14 (solute carrier family 39 member 14)
- Bmp7 (bone morphogenetic protein 7)
- Kdm1a (lysine demethylase 1A)
- Kmt2d (lysine methyltransferase 2D)

Disease: Overriding Aorta
Identifier: DOID:9006735
Synonyms: dextraposition of aorta
Parent terms: is a aortic disease
Child terms with annotated genes: tetralogy of Fallot (71)
